ANT (AT4G37750)
Arabidopsis thaliana, AGRIS AtRegNet

Unconfirmed direct targets, PMID 23825216 (1):
- HAK5 (high affinity K+ transporter 5)
